Organism: Homo sapiens
Source: MSigDB 2026.2.Hs, Human Phenotype Ontology

Members (57):
- HERC1 (HECT and RLD domain containing E3 ubiquitin protein ligase family member 1)
- ASXL1 (ASXL transcriptional regulator 1)
- NGLY1 (N-glycanase 1)
- ZBTB11 (zinc finger and BTB domain containing 11)
- KDM5C (lysine demethylase 5C)
- RNU4-2 (RNA, U4 small nuclear 2)
- CACNA1A (calcium voltage-gated channel subunit alpha1 A)
- XYLT2 (xylosyltransferase 2)
- SET (SET nuclear proto-oncogene)
- STRADA (STE20 related adaptor alpha)
- PURA (purine rich element binding protein A)
- AP4S1 (adaptor related protein complex 4 subunit sigma 1)
- DMPK (DM1 protein kinase)
- PAX7 (paired box 7)
- SATB2 (SATB homeobox 2)
- GRIA3 (glutamate ionotropic receptor AMPA type subunit 3)
- VPS13B (vacuolar protein sorting 13 homolog B)
- SRRM2 (serine/arginine repetitive matrix 2)
- BORCS8 (BLOC-1 related complex subunit 8)
- SLC2A1 (solute carrier family 2 member 1)
- SLC30A9 (solute carrier family 30 member 9)
- MT-TL2 (mitochondrially encoded tRNA leucine 2 (CUN))
- GPC3 (glypican 3)
- RAB11B (RAB11B, member RAS oncogene family)
- SCN2A (sodium voltage-gated channel alpha subunit 2)
- SLC1A3 (solute carrier family 1 member 3)
- ZSCAN10 (zinc finger and SCAN domain containing 10)
- PPP2R1A (protein phosphatase 2 scaffold subunit Aalpha)
- ZMIZ1 (zinc finger MIZ-type containing 1)
- CHAMP1 (chromosome alignment maintaining phosphoprotein 1)
- MECP2 (methyl-CpG binding protein 2)
- CAMK2G (calcium/calmodulin dependent protein kinase II gamma)
- ALDH3A2 (aldehyde dehydrogenase 3 family member A2)
- UNC80 (unc-80 subunit of NALCN channel complex)
- ATP1A3 (ATPase Na+/K+ transporting subunit alpha 3)
- POU3F3 (POU class 3 homeobox 3)
- PPP2R5D (protein phosphatase 2 regulatory subunit B'delta)
- RHOBTB2 (Rho related BTB domain containing 2)
- TET3 (tet methylcytosine dioxygenase 3)
- ELFN1 (extracellular leucine rich repeat and fibronectin type III domain containing 1)
- MAN2B1 (mannosidase alpha class 2B member 1)
- AP4M1 (adaptor related protein complex 4 subunit mu 1)
- GAA (alpha glucosidase)
- KDM4B (lysine demethylase 4B)
- DSE (dermatan sulfate epimerase)
- AP4B1 (adaptor related protein complex 4 subunit beta 1)
- DYNC1H1 (dynein cytoplasmic 1 heavy chain 1)
- POGZ (pogo transposable element derived with ZNF domain)
- AP4E1 (adaptor related protein complex 4 subunit epsilon 1)
- ATP1A2 (ATPase Na+/K+ transporting subunit alpha 2)
- KCNK4 (potassium two pore domain channel subfamily K member 4)
- YY1 (YY1 transcription factor)
- PCGF2 (polycomb group ring finger 2)
- MYOT (myotilin)
- STAG2 (STAG2 cohesin complex component)
- AMPD2 (adenosine monophosphate deaminase 2)
- FBXO22 (F-box protein 22)

Gene set: HP_FACIAL_HYPOTONIA
Facial hypotonia. Reduced muscle tone of a muscle that is innervated by the facial nerve (the seventh cranial nerve). [https://orcid.org/0000-0002-0736-9199]
Exact source: HP:0000297
